Organism: Homo sapiens
Source: TFLink, small- and large-scale evidence (part 1 of 2)

Targets (6021):
LIAS, GLB1L, WDR83, HIF1AN, EIF3M, LCOR, IFTAP, PIN4, SPPL2A, NAPEPLD, DBT, BRI3BP, MEF2B, ERP44, SNRNP25, HSPD1, JOSD2, PRPF38B, UBL5, KPNA6, NDUFS5, INPP5K, TRIB1, HAL, EIF5,
MRPS21, SUPV3L1, SRSF9, RUSF1, FBXL17, FEM1A, CASK, ADAMTSL5, RCOR3, EIF5A2, TCF12, RPA3, PTK2, TRIM5, CSNK1G3, SYNJ2BP-COX16, UFC1, NDE1, CTDP1, SCAP, LIN7C, C19orf47, GDPGP1, ZZZ3, BNIP1,
CDCA3, RNF34, PIH1D2, HNRNPF, GNA12, HNRNPUL2-BSCL2, TRBV13, HSPA4, WDR18, EEF1AKMT4, MAP2K5, CPNE1, ZNF35, SNX16, RCCD1, MAP2K3, PFDN5, SMIM20, CALR3, ATG3, DDX5, PET100, RPL27A, RPL39, CCDC137,
PRKAB1, TBC1D22A, CTDSPL2, MRPS22, C9orf40, DENR, EIF4B, SLC38A6, TRAM1, POP7, PROSER1, SNRPA1, MKNK1, PLA2G6, IRGQ, KANSL1, PLEKHG2, TMEM147, ECH1, COA6, WDR59, BBC3, LTA4H, RPL35, DAPK3,
IGHMBP2, SEL1L, GTF2A1, CLN5, CCDC85B, TMEM179B, RAD51AP2, MFSD8, ZNF33B, DOLK, KAT7, ZFAND2A, GSK3B, NOA1, SRI, PABIR3, STX16, MIEF1, WDR37, MYL11, PALS1, PPP5D1P, MEN1, VCF2, MOCS3,
STRADA, C2orf76, NDUFB6, MOAP1, MLH3, TBCCD1, NDST4, POGK, MED31, MRPS23, ADPGK, ZNF530, RBAK-RBAKDN, CIMIP5, TIMM17B, TNFSF13, SPAG5, EDRF1, RNGTT, RPL41, GALK2, ERGIC3, ZC3H4, VWA8, KDM5B,
MIB1, TSG101, ACP2, GLMP, HERPUD1, ATP6V1D, ESYT2, PMM2, SPRY4, CTSB, SKAP2, PCCA, TTLL5, CENPN, TWNK, SEPSECS, PSMD13, GOLIM4, HEXIM1, EEF1AKMT4-ECE2, TMTC3, ANKRD40, MKRN3, ZWILCH, MEF2D,
ZNF764, BTF3, BTBD1, BBS12, ID1, ATXN7L3B, SPG11, IPO8, BLOC1S3, C11orf98, ZBTB17, ARL2BP, USP16, SLX9, SELENOF, PPIH, ARHGEF39, CAPN10, PLXNA2, MYL12A, ZKSCAN8, ABCG1, DCAF10, PTGER4, CHCT1,
RABGEF1, NUP85, IFT38, RPL34, TRNAU1AP, ATF7, HROB, GON4L, SMG6, PPP2CB, AATF, EML4, RAB11A, CCDC91, MORC3, CSTF1, MRPL18, ZNF160, KMT2E, NCEH1, TMX2, ZNF414, YKT6, CEP104, CCDC150,
DHFR2, ZNF596, PHF10, OR2T33, ZNF106, LOXL2, RAB5B, WASF1, PIWIL2, MAGIX, OSGIN2, MFAP1, PFDN1, P4HB, UFM1, VMA21, ZNF263, NONO, ANXA11, ZNF692, ZNF697, FANK1, KIFC1, SIRAL2, ZFAND5,
GFOD2, UBAP2, MAP3K5, ENO3, IGFLR1, TRA2A, LACC1, ISCA1, AOPEP, CENPQ, S100PBP, HDAC5, AKAP10, DEXI, DNTTIP2, ZNF837, TLK2, COL7A1, DIO1, NECAP2, PRPF8, TEFM, SUCLA2, PNKD, TBC1D13,
P3H4, FEN1, THAP1, CEPT1, ZNF148, TBCK, CD46, MYO1G, THOC2, GJC2, RPL11, DMAC2, CDC6, MST1, POLR3F, JKAMP, CENPP, ARHGAP11A, AGL, PARP9, TNPO3, STX8, ILK, SEC11A, NEK9,
MNT, TM4SF1, CLPX, SELENOK, PA2G4, FOXJ3, GTF3C1, CDCP2, MTMR2, KIN, CNST, SLK, NPW, ZNF721, RPL36A, XRCC2, CCT3, CCDC7, FUBP1, CRADD, STK25, ELOC, VTI1A, SMCO4, PFN2,
SDR39U1, SLIRP-OT1, SRSF1, PQBP1, PCNX3, MAP1A, PWP1, NES, YLPM1, DDX50, BPGM, MIGA2, POLR1B, AMN1, COX14, PPP1R15A, OTUD5, ST3GAL4, AP1B1, LRP10, TRANK1, RNF167, POU6F2, TRAPPC4, NF2,
TRIM28, ARL8B, ZNF207, CACYBP, PEX26, NCBP1, SUPT6H, GALNT2, DCTN1, MIS12, ATXN7L3, PHB1, HECTD4, MED28, CDCA4, IDNK, DPH2, ZNF700, MAD2L1, ADGRE3, WNK1, CPD, VPS39, MGLL, CATSPERG,
RHOBTB2, CCDC51, PRPF38A, DYNC2I2, VIRMA, CTXN2, SLC41A3, ZNF540, GON7, SCLT1, DDX11, NEK11, TAF1B, ZNF571, SNRPE, ZNF112, TRAPPC10, EME1, NEK7, THAP8, RPL10, ZNF337, PIGF, C1QTNF6, RPL19,
KATNB1, TSPAN19, UQCC6, MBTPS2, RPE, BAG1, SEC31A, ZNF549, CLDN6, BNIP2, PVR, HAX1, SRP14, CIP2A, NDC1, FDX2, RNF25, ZSCAN25, CCDC47, ARPIN, ERMP1, UBAP1, FBXO25, SLC4A7, CRIPAK,
TRA2B, MARS2, UGGT1, NDUFB10, MBD5, SLC35G1, RSL24D1, DNAI4, AKAP8, TIPIN, RBM42, ATP6V1A, NRDC, LYRM4, TTC7A, VPS37A, C17orf75, SRSF4, PACSIN2, PDIA6, VMP1, NFKBIL1, RNF115, TMUB1, KDM4C,
DMAP1, PLS3, ICAM1, TSLIG3B, HNRNPA1, UBC, SLC9A1, C1GALT1, TPP2, PLA2G15, SLC36A1, TRAF1, TIGD6, IDH3G, PTER, EIF4A1, SART1, RPL9, PARP3, GSK3A, PRPF4, IGF2BP3, TBL1XR1, ZNF805, MAP4K3,
GOLGA2, RAB11B, ATP5F1B, HPSE, DRG2, NDUFAB1, MTRF1, PSMB4, DNAJC24, USP32, MRPL13, INPP5A, AHSA1, RAD18, PRLR, CYB561, INTS8, IFRD1, SPAG9, CEP170, VTI1B, MAN1B1, POLR3C, PAIP1, CBX8,
GFUS, MRPS16, MFF, THBS4, MIA3, TMEM79, HYCC2, ARHGEF11, FOS, CEP72, ADSL, AP4B1, SNRNP40, KBTBD2, RPL18A, PANK2, C5orf15, PLK4, MLEC, LCMT1, TTC19, C4orf46, TAX1BP3, TECPR1, SLC19A2,
SNU13, CCDC6, SFN, LDHB, AP3B2, DORIP1, KPNB1, MAPK1IP1L, FKBP1A, ZNF14, RANBP10, ZNF367, SNRPG, ZNF155, PPP1R11, CRACR2B, ASH2L, RAP2C, APC2, NUDT1, TAF1, ARPIN-AP3S2, NSMCE2, PIM2, PPIL3,
ACOX1, CYB561D2, CFAP298-TCP10L, DNAJB12, TBL3, U2SURP, ZMAT3, TSC1, RAB2B, ZNF251, SNX19, POLR3B, PICALM, GDI2, RPS9, PRMT9, SRA1, IKBKE, PTPN12, TCIM, TUBG1, KNOP1, CRK, CCDC157, RRM2B,
NABP2, ACOX3, H2AC18, BCL10, CARS2, TGS1, CCDC14, MCAM, RGS5, CLPTM1, ZACN, NUCB1, ZNF506, WDR36, ECM1, PRKD2, TMEM208, LYRM7, NTAQ1, SERTAD3, SERPINH1, TFRC, LIMK2, LMF2, TRIM8,
HINT1, RETSAT, COG7, RPLP1, USP11, NIPSNAP3A, TRUB2, FBXL9P, RBBP5, HPS3, SNRNP35, SEC14L1, CDK12, RBSN, TNRC6B, TRIM41, TRAM2, BRAP, SEC61B, ZNF25, RCAN1, PRKCI, MCRIP1, SLC19A1, DYNLT4,
ASMTL, MGST1, ZNF511-PRAP1, IPO7, TIMM13, UBLCP1, TMEM70, EXOSC4, SKA1, PUSL1, SZRD1, CDC20, PARK7, HNRNPUL1, NEDD4, ZNF461, WDR89, EXTL2, CLK2, SMC1A, RPL27, NDUFB5, ARID3B, RPL18, KLHDC10,
WASHC2A, TRAPPC9, PIGM, TSGA10, FOSL2, U2AF1L4, RMDN1, TAF1D, GPBP1L1, POLR1F, MRPS33, SYS1-DBNDD2, PSMB7, EDC4, ZNF518A, CNTRL, SCAMP1, SRSF7, ZFHX2, MTFR2, ARMH3, ATMIN, AMACR, HADHB, CCDC126,
ALDH3B1, TTC16, PLPBP, NUP107, EIF2AK1, ENO1, TEX10, PRRG2, GNPAT, POR, TUBGCP4, SLC25A15, PLP2, HEXIM2, TMEM60, DRC4, ERH, FZD1, MED30, POM121C, SEPTIN1, DYRK1A, SUPT16H, TNNI3K, RNF215,
TNIK, ACTR3C, CLK3, PGBD2, MPV17, URI1, MDH1B, NGRN, NR4A3, PSME3, POP1, RABL2B, DNMT1, TTC1, NOL4L, BET1L, ATG16L1, ZNF274, LZTFL1, POMT2, IFT80, VDAC2, BDP1, TENT5A, TOX4,
CCS, NFYA, GMPR2, GSPT1, FBXW8, SQOR, NDUFB9, TMEM182, TIMM23, LSM2, BAX, TUBA4B, RAD54L, WDR62, KARS1, CTDSP1, SRP68, C22orf23, ZNF48, PPWD1, DUS3L, UHMK1, KDM6B, NANOS3, EPS8L1,
ESF1, RBBP4, CAMK2N2, ZNF180, PSMG2, MAIP1, EXD1, GALE, STAMBPL1, SKP2, MUS81, CDK5, CWF19L1, PPIL1, TFIP11, CDK5RAP1, RPAIN, HIBADH, PTGS2, ADK, GSTA4, ATP6V0D1, SLC9A6, GPR107, SLC25A33,
ESR2, WDR53, RAB8A, PCM1, PNN, ZSCAN29, ZNF205, HAS3, MSANTD2, CEP120, AK6, EMC8, SF3B4, IL1RAP, ATP5F1C, PNPLA4, TMC7, PIGB, UBXN11, ZNF623, ERCC1, CFB, LENG8, NUDT21, HIKESHI,
UBXN6, SAT1, USO1, INTS3, EDEM2, ARHGAP5, INTS7, OST4, TESC, THAP5, MAPKAPK3, ANAPC15, ECE2, BAD, RPL12, LRIG2, UBXN4, GPRC5A, PSMD6, MIDEAS, SHC4, ACCS, HDAC1, RRAS2, IFITM2,
RBCK1, KDM5C, NDUFB7, EIF2S3, NDUFS1, ATM, DFFB, UMAD1, KCTD2, NR4A2, DUSP6, IQCH, CCDC22, SENP5, SAMD15, LTV1, IL24, CARF, VPS41, RAB3D, USP35, TMEM268, POM121, DYNLRB2, PTGR3,
PPT2, IBA57, TMEM234, SEMA4B, GNG3, ADSS2, TAFA3, KLRG1, ZNF283, ZYX, DNAJC9, THADA, TBC1D15, FANCG, CRTC2, BTF3L4, C9orf78, SNX15, CHMP3, WDR12, ORC4, RPS5, CDK7, MAP3K7, NCLN,
L3MBTL2, SYNRG, SIPA1, FAM91A1, RNF168, EML2, PTBP3, KRT10, ANKRD34A, ZNRF1, RNPS1, POGLUT2, RBMXL1, VTA1, TRMT11, HEXB, FUBP3, ZNF605, FANCM, LSM1, HGH1, UBXN1, DCAKD, ZNF585A, UBE4A,
INTS1, TSEN54, CHMP1B, FBXL13, GOSR2, ADSS1, DCAF13, NUP153, MTMR10, PPP3R1, APRT, RAE1, NSRP1, KIF18B, PHF20L1, ACTR2, PTEN, PDCD7, COPS7A, TMEM256, AP1G1, FKBP2, CCZ1, STKLD1, HDAC7,
CAPN2, RAD1, CALM2, CHCHD5, PPP1R10, RPS11, MRPL44, PLOD1, SERPINE1, TANK, DGUOK, ZNF564, FAM199X, SIK2, CDKN2D, BOD1L1, ZNF276, PBK, NCAPD2, STX6, SMARCC2, SOCS4, DUT, TNKS, SLC27A3,
CABLES2, DCTN6, TAF12, TMEM203, GPI, GGPS1, MSL3, PWWP3A, POLR2A, ZNF230, POLR2B, MED6, SAMD4A, UQCRH, IRX3, CBFB, ADO, RAG1, MYG1, ARPC2, CREBL2, TESK1, RPL36A-HNRNPH2, ESYT1, SDAD1,
C8orf76, ZNF607, NSA2, RNF185, TFAP2C, ECT2, SMC6, OTUD7B, PRPF6, ROBO3, MID1, PRCC, PHF8, FNTA, RXYLT1, COPS5, TMEM14C, PEX7, SCP2, BLOC1S1, C2orf81, GCC2, FSCN2, TUBGCP2, ZNF573,
PSMC4, DDIT4, PEX1, ADPRM, DDX56, PIGA, CFL1, STAT1, BMERB1, LATS2, SPRY2, TCP11L1, EIF2AK4, AHCYL2, ATPSCKMT, MRPS15, PMM1, ZNF529, GLI1, STX10, CSAD, TASOR2, SELENOI, KCTD16, METTL21A,
RNPEP, PHOSPHO2, DDX27, MCM3AP, MT2A, ELK1, TTF2, ZNF195, TLN1, ACLY, PDCL, MON1B, MTHFS, EHHADH, RNASEH1, TOR4A, ICE2, UBR1, PHTF1, ARHGAP4, TRAFD1, PUS7L, ZNF485, ATAD3A, IGBP1,
ITGAV, MICU2, RAD9B, UFL1, CUL5, MIEN1, MYO1E, NUCLEOLIN, ING1, RAB27A, KYAT3, RPL24, TIPE2, CCT8, SLC45A4, TMED5, BAP18, TRIT1, ZNF333, SERGEF, SDF2L1, PIGQ, COMTD1, TUBA1B, SREK1,
ZNF670, CXCL8, FPGS, EME2, PEX39, CDC37, TRAIP, DROSHA, USP24, DBF4, AZI2, PRPF31, HCFC1, FRA10AC1, POLR2F, ARHGAP1, IFT74, PSMA1, UTP25, MED16, TTC13, NAT9, SNRPD1, BCL2L2, TXNDC17,
ADPRS, EIF2S2, PROSER3, PPP4R1, VRTN, DDX42, ZNF678, PHKB, KDM1A, COPS2, WASHC5, EMC9, ACTR3, SPATA2L, NFX1, EIF2B4, FBLIM1, PES1, ALKBH4, NCOA7, SPICE1, NQO2, CLEC3B, UBA5, ORC3,
TRMT13, TADA3, EGLN2, CHURC1-FNTB, METTL25, MARCOL, TMEM143, GPATCH4, UBA52, CSNK2A1, NOSIP, PTPN6, TIGD4, PLAC8, ACBD5, CIAO3, ATP1B3, MON2, VWA3B, PRPSAP1, CBLL1, SPINK4, FIBCD1, PDCD10, BLZF1,
KRT8, POLRMT, HMBS, ZFP28, H2BC26, CAGE1, ZNF200, EPB41L4B, FAM9B, ZBTB4, APH1A, CARS1, MRPS2, CCNG2, DENND10, NFKBIA, CHCHD4, FBXO28, COPB1, NOM1, REPS1, ANKEF1, PPP1CB, NOLC1, DNAJC28,
FOXA3, CXCL2, PRPF18, ZNF511, PCED1A, CAAP1, STK11IP, ELMOD3, ZNF407, RCE1, MRPS18C, PHAX, VPS9D1, PSKH2, SYNJ2BP, ERCC3, PYM1, ANKMY1, CDC50A, TMEM259, MAGOH, TSEN34, CYP4V2, SFT2D2, HSPBAP1,
WBP11, CCNH, SERBP1, TMC1, MRPS26, PDCD11, PPP6R3, CCT4, TMEM44, ADAT3, TMA16, GLYCTK, MOB3C, VPS33B, GLRX5, PMEL, SPTLC2, SPOUT1, HASPIN, COX5B, PER1, PALB2, TMEM161B, NUP35, USP10,
SYT7, DHPS, POLL, GTPBP8, PGBD4, NKIRAS1, RAB3IP, GTF3C2, LTBR, ZC3H13, S100A1, ZNF621, BCDIN3D, PARD6A, GARRE1, SPRY1, IQSEC1, TOR1AIP1, IFIT1, CCT7, S100A2, ENTR1, ABCD3, LATS1, BRAF,
PHF14, G6PC3, HNRNPLL, BHLHE40, ABT1, LEKR1, ZNF225, DUSP5, COQ8B, RAB5C, MAML1, EIF2S1, TUBGCP3, SLC25A32, EIF3D, NOP58, HNRNPD, DHRS1, SLC25A44, COQ4, ADCK1, BCKDHA, KDM2A, ABITRAM, WDR25,
WDCP, NUP58, KLF11, ZNF140, ZNF45, TBC1D2, HMGN4, MITD1, LYRM2, ZSCAN32, SERINC4, ARB2A, POT1, AIG1, SMG7, FAM222B, YIPF7, CDK9, ZNF687, OCEL1, TSSC4, NDOR1, EXD3, TBC1D16, JOSD1,
DLG4, TMEM127, ENY2, ZNF875, MPPE1, ARMC12, TCP1, SLC67A1, VAMP4, STAT3, BLOC1S6, FAM81A, PASK, RNF208, CT83, HNRNPA0, LOC112694756, WDR41, HYI, MRPL9, ZC3HC1, NUP205, ARPP19, ATP5MC1, SLC39A7,
TM2D3, NAA20, TTK, GFM2, MARVELD2, ZNF165, PLXNB1, CDK4, TACC2, ZNF324, RABIF, UBQLN4, CREM, MRPS30, ZNF778, RPL35A, ERBIN, PARVA, ZDHHC16, NXT1, ICE1, SETD7, OPA3, PTBP1, EXOC1,
FMO5, MTMR14, ZNHIT1, ALG8, ACTL6A, PFKFB4, PRKACB, GPX1, KRT80, GOLGA5, TFPT, ZNF672, TSPAN1, ABCC10, TRNT1, SPACDR, EMC3, SH3BP5L, NECTIN2, HEATR1, RPS17, HRK, GANC, CCDC28A, SIRT3,
DTL, TIMM9, GLI4, CYREN, MRPL49, SNX17, CORO7, TAF13, PTGR2, RERE, MT-ND6, ANKRD39, NELFCD, ARL2, SPG21, THAP2, MKKS, DDX60L, ESRRA, PIK3CA, SLC38A10, MGRN1, COQ6, PDE12, HSD3B7,
DMAC2L, DCAF11, LZIC, SH2D7, SIL1, TMEM209, PINLYP, PITHD1, GRWD1, EED, PIGV, TBCC, CCPG1, SMC5, CDC42, GBA2, USPL1, NFKB2, KRT7, ACAD11, SRSF2, SPRING, ASXL2, CCM2, RTEL1,
SUGP1, CPSF3, C2CD2L, PEX2, TMED2, CCDC171, GINS3, ATP5MJ, TRAPPC5, BCLAF1, SLC7A6OS, RIDA, SGSM2, PSMD2, RPL38, SHMT2, OSGIN1, BTRC, KCTD21, ITPRIP, ITFG1, MRPL40, POLG2, ARHGAP19, EPS8,
COQ5, H2AX, ERI2, UBE2E3, LLPH, MRRF, HERC4, USP36, HMOX2, SLC15A4, HARS2, UNC50, HSPA1A, ZNF740, GYG2, CALM3, AFG1L, TYMS, C19orf38, RPL4, HOXA5, LRP6, HACD1, SLC30A7, ZBTB45,
ZBED11, FKBP15, NAGPA, SEC24C, RPL37, TDG, AKAP8L, STPG2, ZNF12, HYOU1, RPS10-NUDT3, QPCTL, PTK2B, SH2D3A, CEP250, NUDT4B, MARCHF6, PLGRKT, METTL17, C12orf43, BIN3, COG8, TES, CDC123, MOGS,
G2E3, EIF1, SIGMAR1, NPM3, PIK3C2A, AQR, CBX4, SFT2D1, ZC3H10, DDIAS, UBE2A, ANKHD1-EIF4EBP3, TMEM184C, FTSJ1, CBX3, MRE11, FOSB, TAB2, KIAA1671, LUC7L3, UTP23, CEP135, BRIP1, TSLIG2, OGFOD2,
CLTC, NACC1, SDF4, BBOX1, MLH1, INAFM2, ODAD1, FYRD1, GPR108, BICD2, FBXW11, MED22, ZNF496, EIF4ENIF1, WEE1, GTF2H1, PARS2, NSUN6, ZNF587B, ZNF226, HSF1, PAFAH1B2, PSMD9, STXBP3, RPP38,
ATF1, PEX12, TTC9C, TRIM4, ANKRD13A, SHPK, SPAG16, SCNM1, FRRS1, UBP1, TAF5, LMAN1L, MIER1, TIMM23B, TP53RK, ALAD, THAP7, COX8A, POGZ, PSMF1, POC5, TMEM59, PHKG2, BANF1, PPP6C,
PSMD4, TOPBP1, ADNP2, SMIM7, MOSPD3, CDNF, PHF19, LYSET, TOMM20L, CMC1, NEK3, ZNF343, NCAPH2, CYP26B1, SNAP29, C2orf42, ADAT1, CS, G6PD, GLRX3, IWS1, STK4, INPP1, NDUFAF8, EIF2B2,
OPA1, THOC1, DGKA, FAM174A, PDE4C, PPP4R3B, COG4, CWC22, ABTB2, ZNF785, SLC30A5, COMMD2, SLC39A1, HIRIP3, NBPF11, EFHC1, HEATR6, USP30, NQO1, C9orf85, MCRS1, CHMP1A, GTF2IRD2B, PGP, WDR83OS,
SNW1, CCDC88B, DBI, ABHD16A, RAN, FUNDC2, NUMA1, ISG20L2, FARSB, MDN1, GFM1, DHODH, PPP1R18, EXOC5, MPZL3, ANAPC5, VAMP8, ACAD10, SS18L2, MEX3C, KCNJ11, KAT14, AKAP4, NCAPD3, ZKSCAN4,
H2AC25, RPS25, NUBP1, FLCN, SERINC1, LONP1, LGALS1, SNX29, ALDH16A1, CASP8, SNRPA, EXO1, RABEPK, FAM114A2, SLC25A22, PPP2R5B, MTMR12, TIRAP, RPS19BP1, SPIN3, ABCA4, SLC35G2, SFI1, SLC43A2, ZNF18,
ZNF398, ZKSCAN2, AGPAT2, MED15, ZNF550, EEIG2, SMARCA4, HSPE1, DHTKD1, AADAT, KLHL23, MCFD2, SNRPD2, SPSB3, EOLA1, GBA1, CHORDC1, FBXO11, TRAPPC2B, PLA2G12A, MYC, ZNF470, FIBP, CNOT10, CTCF,
SSR2, E4F1, FCHSD2, PURB, RASSF1, WWC2, PPAN, IK, SMIM15, GATM, SLC31A1, TSFM, DNM1, CDK13, PMPCA, RPL23A, SYVN1, TOMM34, RO60, SAFB, MRPS12, PDCL3, CAPN15, CCNT1, CXorf58,
GEMIN7, PRPF19, ATP5MK, DSTYK, NCBP3, COPA, PSENEN, SF3B1, FITM2, ZNF302, DNPH1, KRT10-AS1, EIPR1, ZNF627, GIPC2, MDH1, NBDY, RNF39, CHD9, CTNS, ALG10B, ACY1, MINPP1, CNTN2, CLP1,
PABPC1, SLC38A9, RPS14, PRKAR1A, RPS16, RRM1, PXMP2, MEIS2, SSH3, TIGD1, METTL3, WASL, PRDX1, HSPE1-MOB4, OSER1, POLA1, MAGEF1, FAM227B, TPM1, RBM28, C18orf21, ARMC5, DRAM2, PCID2, METTL14,
C6orf47, SLC60A2, TASP1, TENT2, NR1H2, ADRM1, ZC3HAV1, CHLSN, MARF1, PSMD3, PTK7, NTPCR, AAAS, SLC44A2, MATR3, ATN1, SRSF8, FADS2, MTERF4, TGM2, SYNGAP1, PHLDA2, AURKB, POLR2E, PRPF40B,
SEPTIN7, LTN1, C9orf72, DPYSL3, FYTTD1, RAD51D, SLU7, POLR2D, SERTAD1, NME2, ZSCAN21, PIGW, FIRRM, FOXL1, BRCA2, FGF7, COP1, THUMPD3, CYSTM1, COA5, CHPF, DNASE1, B4GALT7, DBP, RNASEK-C17orf49,
ANG, VPS50, SEC23A, ATF7-NPFF, SWI5, BOP1, UIMC1, PGAP3, CLIP1, MCCC2, L3MBTL1, ANKRD31, RPL32, MRPL53, WDR4, ZBED8L, ACTN4, BABAM2, MVB12A, NOP2, CASP4, ZSCAN5A, KDM3A, AREL1, ARPC3,
NCBP2, FBXO46, CEP41, ADH5, IQGAP3, SYP, LYRM1, DPM2, AFTPH, ZNF680, IFT20, NADK2, TIPARP, SLC35F5, L3HYPDH, CYB5D1, AURKAIP1, PDE10A, TTF1, FAM174C, PMVK, SLC25A45, NOP56, EHBP1L1, TRIM35,
RING1, ACSL6, WRAP73, LRRC47, RSRC2, PHRF1, CHCHD3, BTN3A2, ZNF579, TAF4, SMG5, PUF60, APEX2, FAM177A1, ARIH1, TRAPPC2, MTFP1, ALKBH1, NRBF2, RHPN1, MYCBP, PPP2R1A, FICD, SLC25A16, PSMC3,
RPL30, PSORS1C1, KAT2B, GNPNAT1, NCOA6, OSBPL7, NGDN, ZBTB3, TAMM41, FAM187A, RPF1, AURKA, CACNB3, OSBPL10, TNFAIP1, EIF2AK3, CTR9, RMND5B, SLX4IP, ZNF696, BLTP2, RPS27, ZSCAN20, TMBIM6, LNP1,
MAPK14, EXOC4, CIB1, EIF2A, MTR, NMD3, VAC14, MGME1, PSCA, NDUFS2, TOP3B, AP5Z1, TZMP1, CHUK, NUF2, EFCAB11, SF3A2, PTPN21, NR2C2, XPO6, ANKRD12, MAD2L1BP, PYGO2, GTF3C3, SCO1,
SUB1, CRIPT, AZIN1, ZDHHC4, RALGDS, GCFC2, RB1CC1, N4BP1, SLC26A2, CACTIN, MNMIP1, DMWD, GATAD1, SPEF2, DEDD, RC3H2, POLR2C, YIPF6, TRAPPC6B, SYNCRIP, RASGRP2, TMEM126A, ZFAND6, ZNF766, MRPL4,
DUS1L, RSU1, UNKL, COQ9, SMIM10, ZBTB48, PFKFB3, PLEK2, PPAT, DECR1, COX7C, ELF3, CLINT1, SLC1A3, ITGB5, SLC16A5, ZSCAN12, RBM48, HMGXB3, DHFR, PFDN6, TMCO1, WASHC3, TAF1A, MAP3K14,
YBEY, SPRED2, URB2, C8G, KIF9, TMEM128, NOL7, ANAPC4, RETREG1, DCLRE1A, PPID, ZNF266, TMF1, TRIM47, FAM13A, ENKUR, ETFRF1, TARDBP, PGM3, LAMTOR1, JAGN1, ZNF277, NAA40, C5orf34, MRFAP1,
SNRNP200, NR6A1, MTAP, CSGALNACT2, SNX10, C11orf24, KLHL17, PCNT, SLC35A1, ZNF281, KDM5A, SGTA, GZF1, NUP54, POLR3H, HMX3, FAM156A, ZNF311, S100A16, ISG20, HMMR, EGR1, DIPK2A, RPL26L1, PNRC2,
SSU72, KLHDC4, IMPDH1, POLR2H, PEX13, CDK5RAP3, RTL8C, SPG7, FBXW5, OTULINL, ALDOA, KLHL18, UBA2, TRIM56, ERP29, ATP2C1, TDRD7, FHAD1, QTRT1, ATP8B3, MCM3, ACAA1, MTA2, CLCN2, NCOR1,
UTP3, ISY1, INO80C, ZNF26, CSRNP2, ZKSCAN5, SNIP1, TMEM183A, SCAMP5, APIP, OXSM, PAIP2, LSM4, HS2ST1, SNRNP27, ZNF229, CCDC71, HEMK1, USP39, RNF216, APMAP, LIMA1, STAMBP, CHCHD2, STIL,
COX6A1, DIP2C, SPIN2B, RPS3, SEC23B, SRD5A1, TEX22, ABCF3, KCNAB3, PPHLN1, UBE2B, COX4I1, TGIF1, DLL1, KMT5B, NOC3L, GART, RAVER1, NICN1, PLEKHH3, IKBKG, FADD, RTEL1-TNFRSF6B, WWC1, ACAP3,
CZIB, POLR2K, WDR1, AMPD3, NUB1, PLCD3, ATP7A, SMIM12, MSH6, WRNIP1, RYR2, MSRB1, SMAD5, RPS6KC1, RBM25, CYB561A3, TTI1, YAE1, UTP6, CENPC, SOS1, MED17, C19orf44, GNPTG, BORA,
GADD45B, METTL2A, GPR35, INO80E, MCL1, ZNF350, TRMU, RIOK3, UBR7, CCDC30, MUC1, FAM161B, USP9X, IER2, PTGES3L, CDK2, ZNF221, MRPL54, COPS4, RGL2, DNAJC12, HACL1, ZRANB2, PAK1, FAM111A,
EMC7, SERPINB8, HELQ, AP3B1, CTBP2, ZNRD2, ZSWIM3, TRIM26, ZNF202, CKS1B, ANKRD13C-DT, BBIP1, AK9, KAT6B, FBXW9, KLHL27, SZT2, CC2D2B, SLC26A6, EIF3I, GRB2, ZNF701, ZBTB6, ATAD5, SLC12A2,
BCCIP, P3H1, GEMIN6, GIT2, ARHGDIB, RABL2A, UFD1, DTYMK, TRERF1, CMTR2, PMS1, ANO8, NBL1, ZNF213, TMA7, SASS6, STMN3, TMEM250, APLP2, NAXD, BET1, LMBRD1, PREPL, ZNF646, CLCN6,
ZNF544, RPL8, ZNF321P, PKM, DDX19B, SLC75A1, C19orf53, NOSTRIN, PFKM, CDK10, TIMM17A, TM2D1, BRWD3, HSPA5, RAPGEF6, SWAP70, CHML, BOD1, ACIN1, KDM8, POLR1E, TMEM167A, SERPINI1, ACTMAP, UBE2Z,
TRPM2, DDX41, ATG101, POLR3K, MRM2, CEP97, ARC, BMX, ECHDC2, PNPLA2, MKNK2, RBM15, KAZALD1, AP2A1, ZNF512, SMIM14, ABHD11, HAT1, EXD2, TOR2A, NEMP1, FAF2, INTS9, HDAC8, HTRA2,
CACNA1F, ZFP36L1, DERL1, RTF2, MCRIP2, NELFE, SDHAF2, SRSF5, PIDD1, GUK1, TTC17, PRKDC, MBTD1, DUSP2, LIG4, S100A14, FAM3A, SERPINB2, SECISBP2L, FTO, TLCD1, TRIB3, ZSWIM6, EIF4G2, SLC35B4,
EIF1AD, ENKD1, RNF214, RTN4, YTHDC1, TASOR, STMP1, NTAN1, CTSC, SFT2D3, ACTRT3, MRPL17, YTHDF2, CCNK, GPATCH11, ARL6, MTHFR, ALOXE3, TMEM138, TIMMDC1, GALNT12, NFE2, MRPL39, ZSWIM8, ASPSCR1,
SNRNP70, SUPT4H1, CLMP, RBIS, JMJD8, ZNF644, GGACT, COG2, NFS1, ZNF451, GLIPR1L2, CHD1L, RBM10, LAMTOR5, MRPL33, FOSL1, GTPBP2, ACSS2, THAP12, MIOS, MED29, CAP1, GSTZ1, FAABTP, RSPH1,
CITED2, KBTBD4, STAG2, PRRG1, CHMP2A, LIN54, PITPNB, TPRG1L, EFCAB7, PAK4, AP2S1, HSPA8, RARS1, NUDCD3, RSAD1, ATG5, PLPP5, GAS2, ORC5, CSPP1, ZNF114, TIMM10, YY1, SAP130, MRPL16,
SLC44A1, PTP4A2, ASTE1, SCAF11, SNX1, DUSP1, ZNF280C, ZNF138, DNAJB11, RNF6, KTI12, ARFRP1, HIPK3, YBX2, ATG4B, CNPPD1, TIMM10B, AUP1, AMD1, TFB1M, MRPL21, ZNF70, RRP1, VARS1, RMDN3,
ZNF24, CSNK1A1, AKR1A1, COA4, SEC16A, TEX14, TBC1D31, MRPL38, FAM3C, AP4M1, URM1, LMBR1, ZNF233, KMT5A, AEN, COMMD4, NEMP2, ACYP2, C14orf119, CEBPZ, ITGB1BP1, NUDT13, EFHB, PSMB1, RMC1,
SP4, ABCB9, RPS27A, FASTKD4, ZDHHC24, C1D, GATC, OLFM1, TICAM2, DNAJB14, STAM, RAB40C, CCAR1, PRR3, RNASE4, HPS5, SLC35B1, EEF1E1-BLOC1S5, FDXR, RPL26, ACER2, KHDC4, TMEM11, CIAO2A, OPN3,
APBB2, CCNB2, EXOC7, RFC5, LLGL2, DOCK5, UQCRQ, SAXO2, PDZD2, SHQ1, BRAT1, CALU, H2BC3, CENPA, LCN2, GPS2, GTPBP3, C6orf52, SLC33A1, MTHFD1, GNAI2, PRDX5, CHST12, RYK, COX20,
PCTP, LIN37, EHD1, ZNF546, PRP4K, TBK1, BIN1, TMEM80, HIP1, ZNF653, PARP16, TSNAX-DISC1, KGD4, MED26, CDK11A, ISOC2, SLC35A4, MANBAL, DPP3, ELP3, TM4SF19, TRMT6, TUBB4B, USP42, AXL,
ZNHIT2, ZMYND12, C18orf32, VPS26B, ZNF224, PARP8, CNIH4, CDC73, WAS, C19orf25, ASPHD1, KCTD18, CWC25, GJB3, ZNF581, DAD1, HAVCR2, SNRPB, PANX1, MTPN, DCAF7, AAGAB, PNPLA8, WAC, HOXC9,
ASB6, UTS2B, MTG1, LMNB1, TMEM92, H2AC12, VPS45, SKIC2, PAN2, TMEM198, ANKRA2, ETV6, LUC7L2, NIF3L1, HBP1, INKA2, GMCL1, ARPC1A, SPA17, COMMD9, ELAC2, SLC3A2, ITGB3BP, CIB2, C12orf76,
SLC24A1, ZNF557, SACK1A, CCDC25, NOL12, ZNF250, GPN1, SLC38A2, SPTY2D1, P4HA2, TBPL1, PTPN23, CIRBP, FBXL6, HES7, DDX55, UBA1, ORC2, SLC39A11, MYO1C, PAXIP1, NUP37, SSH2, GHITM, ZNF335,
LONP2, SACK1H, EIF3E, SLC29A2, ANKRD24, CSF2RA, SUGT1, SLC37A3, STAG1, SMARCD2, HEXA, ZNF487, EEF1A1, SGK3, CIRSR, MTOR, WARS2, KLHDC3, ABCA5, LRTOMT, ERMARD, PDE11A, IFT22, APPL2, DCUN1D5,
C1GALT1C1, POLR2G, NOX5, VPS26C, PDRG1, MED8, CIZ1, ZGRF1, RPL29, NSUN3, GPR180, USF1, TYW1B, ABHD14A, MORN2, PGGT1B, MTTP, CCDC77, RUNDC1, IFT81, SELENOS, BRSK1, RETREG2, MMRN2, OTUD1,
SMARCE1, YWHAZ, SLC9A8, HMG20A, GOLT1B, KIF20B, CLDN23, DNTTIP1, SRRM5, KITLG, EIF4G3, ATP6V1G2-DDX39B, INTS12, PEAK1, CSTF2, P2RX6, SIGIRR, ZNF23, ARMC2, SLC25A11, LZTR1, ALKBH8, OXNAD1, CIC, XAB2,
USP20, SRRT, VRK3, ATAD2, ZNF34, TBC1D8, ATP5MG, CEP295, GNE, GUF1, SMS, TRMO, PPP1R36, ATXN2, MTCH2, METTL5, TRAF6, ARHGEF12, SMARCD1, IP6K2, SRR, GAK, CFAP263, PTS, CATSPERD,
OSGEPL1, STAU1, CLASP1, ZBTB12, XRCC5, KHDRBS1, LEO1, YBX1, ZNF440, FAM228B, RAB11FIP2, GTF2F1, GGCX, MYNN, MSH3, PPIB, RAD51AP1, TOR1AIP2, VPS51, ZCRB1, EIF2D, OSTM1, LCMT2, VCPIP1, NARS1,
TRAF4, TREX1, LEMD2, STUB1, SFXN1, CCDC97, NSMCE1, OXA1L, ZNF2, RDH10, TBC1D17, GPATCH2L, DHX30, ARMC1, CFLAR, TULP4, RNPEPL1, KLHDC2, KMT2D, RPS20, RFX1, TAF1C, ZNF284, CDKN2C, ERG28,
TMEM43, PAFAH2, ARF4, SUOX, UQCR11, FTH1, DAGLB, CCNL2, NOL6, CTU1, EXOSC6, TSR1, KRABD5, COX10, TOMM40, HJURP, MGAT2, YAP1, SGPL1, ZBTB11, SDHD, TM9SF1, CBR1, AHCTF1, MBOAT7,
MIS18BP1, CIAPIN1, BTG1, HSD11B1L, EID1, DCLRE1C, LARP4, GEMIN2, DHX15, NIBAN2, SKIDA1, NRAS, TOGARAM1, MED1, DELE1, MRM1, CDCA7L, PSPH, MINDY1, RRM2, UBE2F-SCLY, NDUFA12, AGGF1, ZNF497, CCL27,
POLI, NUFIP2, OXLD1, IRF2BP1, SEC23IP, SLC25A20, RTL8A, PDIA4, PIPOX, RXFP4, ARF6, PIGS, TDP2, MAPK13, DR1, NKAP, TRIP4, CTSA, ZBTB43, UGDH, ZNF320, SCAMP3, ACOT13, HSP90B1, SEC11C,
VAMP7, TSNARE1, ALKBH6, IGF1R, ANO6, CYBA, SLC27A5, RAC1, PRKAG1, YBX3, NECAB3, WDR74, VPS33A, PTPA, MAPK8IP3, PAAF1, TSN, MPHOSPH6, SOX6, ANKRD49, EEA1, FANCL, NPRL2, WDR77, METTL13,
THOP1, THAP11, FBXO9, TRIM24, DNAJC25-GNG10, ACD, TSSK6, ZAR1L, FIZ1, TATDN1, DIABLO, PARG, BFAR, DFFA, ARGLU1, BTG3, KICS2, ASB1, TMEM222, STAM2, CLK1, STK35, ATXN2L, PHF12, ZNF175,
KLHL42, MMADHC, CAPS2, RECQL5, CWC15, LYAR, SBNO2, MTIF2, DNAH2, FASTKD3, SDE2, SNX8, FLOT2, HNRNPDL, SLC6A15, LYSMD1, NPHP3, BNIP3L, RNASEH2A, CDK20, RNF13, KIF15, SLC35A3, RPL36, RNF20,
KIF23, TRMT5, PRMT1, STK38L, TMED9, SPATA2, GTF2H2C, HMGA1, CLN3, PHTF2, FEM1B, SLC33A2, TP53I3, RAB11FIP1, ZNF562, FBXO31, RNF207, MZF1, ZBED8, S100A11, SETD4, ERLIN1, SLC26A5, KCTD5, COG6,
PGK1, ZNFX1, TXNIP, RCHY1, TRABD2A, NUDCD1, TIPRL, RLIM, TMX1, DPM3, ZNF7, HOMER2, R3HDM2, KNTC1, TCEANC2, SIKE1, NRP1, PTP4A1, SAMD10, ABHD14A-ACY1, GDE1, UBXN2A, SLC12A1, ZNF768, METTL4,
IRAK4, PDAP1, NFKBIB, CRAMP1, AKT1S1, RBM19, MRPL12, DESI2, PSMD7, ERVK3-1, AFF4, ATP2B4, CRELD1, RTRAF, BRD2, BBLN, IFT52, PFDN2, TSACC, BAK1, CHMP5, SAXO1, PDCD6, NVL, NOL8,
TMEM258, UBXN8, RCC1L, PUM3, NEDD8-MDP1, PPIL2, DST, ABL2, ZNF567, RALY, PSMA5, KIAA1586, ATP5ME, MEPCE, NIPBL, OGG1, PIERCE1, FBXW7, U2AF2, KRTCAP2, RBM18, MAEA, CCNB1, G3BP2, POGLUT1,
CUX1, H4C1, ZFP14, CYSRT1, FGF18, LRRC57, LDAH, CCAR2, TAF10, IDI1, CCDC102B, ZNF136, HTD2, IDH3B, YWHAE, WDR11, ARPC4-TTLL3, HOMER1, SURF4, RFX3, PTDSS1, SHISA5, IPPK, FRG1, EFL1,
SHANK2, STING1, HUS1, TAS2R14, DCK, NLGN2, IDH3A, RRAGA, BCL2L1, ADGRE5, INSIG2, GATAD2A, PIGO, JUNB, MRPL43, SGO1, COG3, CEP57, CLASRP, SRP19, EEF1AKMT2, ATRIP, ORC1, WBP1L, C6orf120

Transcription factor: ELK4 (ETS transcription factor ELK4)
